Organism: Homo sapiens
Source: miEAA, GO Annotations indirect mature

microRNAs (157):
hsa-miR-3187-5p hsa-miR-106b-5p hsa-miR-4690-3p hsa-miR-16-5p hsa-miR-5580-3p hsa-miR-329-3p hsa-miR-571 hsa-miR-148b-3p hsa-miR-6752-5p hsa-miR-29b-3p hsa-miR-511-3p hsa-miR-6835-3p hsa-miR-1285-3p hsa-miR-3672 hsa-miR-548g-3p hsa-miR-1226-3p hsa-miR-6731-5p hsa-miR-3664-5p hsa-miR-3941 hsa-miR-4433a-3p hsa-miR-27a-3p hsa-miR-6888-3p hsa-miR-767-5p hsa-miR-127-3p hsa-miR-410-3p
hsa-miR-4719 hsa-miR-519d-3p hsa-miR-6835-5p hsa-miR-544b hsa-miR-30a-5p hsa-miR-6739-5p hsa-miR-1303 hsa-miR-30c-2-3p hsa-miR-1231 hsa-miR-92b-3p hsa-miR-30c-5p hsa-miR-199a-5p hsa-miR-21-5p hsa-miR-526b-3p hsa-miR-520h hsa-miR-4668-5p hsa-miR-658 hsa-miR-4786-5p hsa-miR-5582-3p hsa-miR-3689a-5p hsa-miR-6504-3p hsa-miR-6516-5p hsa-miR-27a-5p hsa-miR-363-3p hsa-miR-1277-5p
hsa-miR-4768-3p hsa-miR-25-3p hsa-miR-548ah-5p hsa-miR-1270 hsa-miR-6807-5p hsa-miR-5189-5p hsa-miR-10a-5p hsa-miR-3622b-3p hsa-miR-101-3p hsa-miR-20a-5p hsa-miR-3120-5p hsa-miR-6803-5p hsa-miR-4679 hsa-miR-603 hsa-miR-6842-5p hsa-miR-25-5p hsa-miR-500a-3p hsa-miR-548az-3p hsa-miR-6788-5p hsa-miR-612 hsa-miR-125a-5p hsa-miR-548b-3p hsa-miR-6849-3p hsa-miR-190a-3p hsa-miR-17-5p
hsa-miR-5694 hsa-miR-92a-3p hsa-miR-4511 hsa-miR-620 hsa-miR-4522 hsa-miR-30e-5p hsa-miR-8085 hsa-miR-6878-5p hsa-miR-30c-1-3p hsa-miR-550a-3p hsa-miR-142-3p hsa-miR-935 hsa-miR-6751-5p hsa-miR-196b-5p hsa-miR-4531 hsa-miR-7110-5p hsa-miR-873-3p hsa-miR-335-5p hsa-miR-7162-3p hsa-miR-6860 hsa-miR-223-3p hsa-let-7c-5p hsa-miR-126-3p hsa-miR-4789-5p hsa-miR-1245b-3p
hsa-miR-200c-5p hsa-miR-3689b-5p hsa-miR-6765-3p hsa-miR-455-3p hsa-miR-6870-5p hsa-miR-4789-3p hsa-miR-26b-5p hsa-miR-8485 hsa-miR-7-5p hsa-miR-663a hsa-miR-3153 hsa-miR-7851-3p hsa-miR-367-3p hsa-miR-520g-3p hsa-miR-106a-5p hsa-miR-3609 hsa-miR-655-5p hsa-miR-3689e hsa-miR-632 hsa-miR-5685 hsa-miR-15a-5p hsa-miR-4537 hsa-miR-362-3p hsa-miR-24-3p hsa-miR-196a-3p
hsa-miR-32-5p hsa-miR-3192-5p hsa-miR-548e-3p hsa-miR-3689f hsa-miR-4683 hsa-miR-26a-5p hsa-miR-125b-5p hsa-miR-548ar-3p hsa-miR-6499-3p hsa-miR-4330 hsa-miR-490-3p hsa-miR-4288 hsa-miR-20b-5p hsa-miR-3682-5p hsa-miR-302a-5p hsa-miR-548a-3p hsa-miR-3622a-3p hsa-miR-10b-5p hsa-miR-34a-5p hsa-miR-30b-5p hsa-miR-93-5p hsa-miR-30d-5p hsa-miR-3163 hsa-miR-3065-5p hsa-miR-6864-3p
hsa-miR-582-5p hsa-miR-661 hsa-miR-6733-5p hsa-miR-5011-5p hsa-miR-548f-3p hsa-miR-939-3p hsa-miR-744-5p

microRNA set: T cell chemotaxis (GO:0010818)
